# autonomic nervous system

Organism: Homo sapiens
Source: Harmonizome dataset TISSUES Curated Tissue Protein Expression Evidence Scores
Set type: tissue
Association: protein-tissue associations by integrating evidence from manual literature curation
Measurement: association by literature curation

The enteric, parasympathetic, and sympathetic nervous systems taken together. Generally speaking, the autonomic nervous system regulates the internal environment during both peaceful activity and physical or emotional stress. Autonomic activity is controlled and integrated by the central nervous system, especially the hypothalamus and the solitary nucleus, which receive information relayed from VISCERAL AFFERENTS; these and related central and sensory structures are sometimes (but not here) considered to be part of the autonomic nervous system itself. (BRENDA Tissue and Enzyme Source Ontology, BTO_0002507)

Genes (1):
- DVL1 (dishevelled segment polarity protein 1)
